GAD Gene-Disease Associations
Organism: Homo sapiens
Source: Harmonizome
Gene-disease associations curated from genetic association studies

KIR2DL1, KIR2DL2, KIR2DL3, KIR3DL1 (leukemia; lymphatic diseases; disease cluster belonging to disease group cancer (Genetic Association Database))
TNF (primary billiary cirrosis; disease cluster belonging to disease group immune (Genetic Association Database))
ACE (chronic renal failure; diabetes mellitus; kidney failure, chronic; disease cluster belonging to disease group unknown (Genetic Association Database))
MTHFR (fatty liver; obesity, morbid; disease cluster belonging to disease group metabolic (Genetic Association Database))
MTHFR, RFC1 (nonsymdromic cleft lip; disease cluster belonging to disease group developmental (Genetic Association Database))
LPL (interleukin 8 release after cardiac surgery; disease cluster belonging to disease group unknown (Genetic Association Database))
ABCA1 (cholesterol; cholesterol, hdl; triglycerides; disease cluster belonging to disease group metabolic (Genetic Association Database))
UGT1A7, UGT1A9 (colorectal cancer; drug hypersensitivity; disease cluster belonging to disease group cancer (Genetic Association Database))
TNF (diabetes mellitus type ii; diabetes mellitus, type 2; diabetic nephropathies; diabetic nephropathy; obesity; disease cluster belonging to disease group metabolic (Genetic Association Database))
GCLC, GCLM, GSTP1 (body burden of methylmercury; disease cluster belonging to disease group unknown (Genetic Association Database))
APOC3 (insulin; apob; apoc-iii; disease cluster belonging to disease group metabolic (Genetic Association Database))
CD40 (acute coronary syndrome; atherosclerosis; coronary disease; coronary heart disease; disease cluster belonging to disease group cardiovascular (Genetic Association Database))
NOS3 (behcet syndrome; skin diseases; disease cluster belonging to disease group immune (Genetic Association Database))
F2, F5 (activated protein c resistance; antithrombin iii deficiency; pregnancy complications, hematologic; protein c deficiency; protein s deficiency; puerperal disorders; pulmonary embolism; pulmonary embolisms; thrombophilia; venous thrombosis; disease cluster belonging to disease group cardiovascular (Genetic Association Database))
APOB (quantitative variation in lipid and lipoprotein traits; disease cluster belonging to disease group other (Genetic Association Database))
IDE (diabetes, type 2; insulin; glucose; disease cluster belonging to disease group metabolic (Genetic Association Database))
BRCA2 (neoplastic syndromes, hereditary; pancreatic neoplasm; pancreatic neoplasms; disease cluster belonging to disease group cancer (Genetic Association Database))
CRHR2, CXCL14, GFRA1, KIR3DL1 (hepatitis c; liver cancer; disease cluster belonging to disease group cancer (Genetic Association Database))
GALE (generalized epimerase-deficiency galactosemia)
EPO (diabetic nephropathies; diabetic retinopathy;; disease cluster belonging to disease group unknown (Genetic Association Database))
LPA (specific levels of lp(a) in plasma; disease cluster belonging to disease group other (Genetic Association Database))
IL1A (gingival hyperplasia)
PTH (adult height urinary pyridinoline excretion; disease cluster belonging to disease group metabolic (Genetic Association Database))
CYP2C9 (cutaneous adverse drug reaction; disease cluster belonging to disease group other (Genetic Association Database))
APOA1 (decreased production rate of apolipoprotein a-i; disease cluster belonging to disease group other (Genetic Association Database))
APOB, GPX1, SERPINA3 (cerebral hemorrhage; Hemorrhage into the parenchyma of the brain. (Human Phenotype Ontology, HP_0001342))
RNASE3 (carcinoma, squamous cell; embolism; eosinophilia; mouth neoplasms; neoplasm invasiveness; neoplasm recurrence, local; squamous cell carcinoma; disease cluster belonging to disease group cancer (Genetic Association Database))
APOE (diabetes mellitus type ii; diabetes mellitus, type 2; diabetic nephropathies; diabetic nephropathy; kidney failure; kidney; failure; disease cluster belonging to disease group metabolic (Genetic Association Database))
TGFB1 (immune system diseases)
ACE, MTHFR (heart diseases; hypertension; disease cluster belonging to disease group cardiovascular (Genetic Association Database))
